Organism: Homo sapiens
Source: Enrichr library UK Biobank GWAS v1
Set type: genes mapped to variants associated with a trait
Resource: https://www.ukbiobank.ac.uk/tag/gwas/

Genes (19):
CNKSR2, DENND2B, FIBCD1, JHY, KCNE4, PCDH15, PDE7A, POM121L12, RBFOX1, RPS6KA3, SH3GLB1, ST7L, STT3B, TBC1D14, TMEM244, ZBTB49, ZC3H3, ZIC3, ZNF497

Gene set: Potassium intake 100016 raw
